Organism: Mus musculus
Source: Mouse Genome Informatics, Mammalian Phenotype annotations of single-gene genotypes

Genes whose perturbation gives this phenotype (6):
- Ar (androgen receptor): Ar<Tfm>/Y PMID:18401008
- Arx (aristaless related homeobox): Arx<tm1Kki>/Y PMID:12379852
- Ehd4 (EH-domain containing 4): Ehd4<tm1.1Haba>/Ehd4<tm1.1Haba> PMID:20213691
- Kdm4d (lysine (K)-specific demethylase 4D): Kdm4d<tm1Zuk>/Kdm4d<tm1Zuk> PMID:21293030
- Nos2 (nitric oxide synthase 2, inducible): Nos2<tm1Lau>/Nos2<tm1Lau> PMID:12810565
- Pramel1 (PRAME like 1): Pramel1<em1Liuw>/Pramel1<em1Liuw> PMID:37781892

Phenotype: enlarged seminiferous tubules
increased diameter of the tubules in the testes where spermatogenesis occurs
Identifier: MP:0006308
Synonyms: increased seminiferous tubule size
Parent terms: is a abnormal seminiferous tubule size
